positive regulation of hair cycle (GO:0042635)
Homo sapiens, miEAA, GO Annotations indirect mature

microRNAs (137):
hsa-miR-6741-3p hsa-miR-6808-5p hsa-miR-93-5p hsa-miR-6867-3p hsa-miR-4803 hsa-miR-6817-3p hsa-miR-138-5p hsa-miR-4733-3p hsa-miR-26b-5p hsa-miR-4498 hsa-miR-3938 hsa-miR-1226-3p hsa-miR-6893-5p hsa-miR-6760-3p hsa-miR-183-5p hsa-miR-519d-3p hsa-miR-422a hsa-miR-519c-3p hsa-miR-6740-3p hsa-miR-3125 hsa-miR-1252-5p hsa-miR-3612 hsa-miR-1182 hsa-miR-1237-3p hsa-miR-3154
hsa-miR-6859-5p hsa-miR-3124-3p hsa-miR-33b-5p hsa-miR-6799-5p hsa-miR-30b-3p hsa-miR-3190-5p hsa-miR-5001-5p hsa-miR-762 hsa-miR-877-5p hsa-miR-1273h-5p hsa-miR-1827 hsa-miR-6833-3p hsa-miR-4770 hsa-miR-4768-5p hsa-miR-33a-5p hsa-miR-4728-5p hsa-miR-6885-3p hsa-miR-1470 hsa-miR-106a-5p hsa-miR-3689a-3p hsa-miR-181a-5p hsa-miR-7110-3p hsa-miR-6883-5p hsa-miR-4712-3p hsa-miR-331-3p
hsa-miR-4511 hsa-miR-3140-3p hsa-miR-4784 hsa-miR-6845-3p hsa-miR-532-5p hsa-miR-4685-3p hsa-miR-1207-5p hsa-miR-6868-3p hsa-miR-7112-3p hsa-miR-339-5p hsa-miR-7106-5p hsa-miR-6780a-5p hsa-miR-4469 hsa-miR-196a-5p hsa-miR-17-5p hsa-miR-149-3p hsa-miR-1266-5p hsa-miR-3689b-3p hsa-miR-6088 hsa-miR-3064-5p hsa-miR-512-5p hsa-miR-4694-5p hsa-miR-6779-5p hsa-miR-20a-5p hsa-miR-519b-3p
hsa-miR-96-5p hsa-miR-3916 hsa-miR-197-3p hsa-miR-4435 hsa-miR-4286 hsa-miR-1271-5p hsa-miR-3150b-3p hsa-miR-346 hsa-miR-151a-3p hsa-miR-4323 hsa-miR-650 hsa-miR-3161 hsa-miR-7978 hsa-miR-106b-5p hsa-miR-4287 hsa-miR-6801-3p hsa-miR-7113-3p hsa-miR-642a-5p hsa-miR-6873-3p hsa-miR-6870-3p hsa-miR-6776-3p hsa-miR-670-5p hsa-miR-4505 hsa-miR-4311 hsa-miR-124-3p
hsa-miR-4463 hsa-miR-4667-3p hsa-miR-6785-5p hsa-miR-5787 hsa-miR-4499 hsa-miR-4446-5p hsa-miR-3675-3p hsa-miR-6875-3p hsa-miR-498-5p hsa-miR-20b-5p hsa-miR-1255b-5p hsa-miR-193b-3p hsa-miR-3605-5p hsa-miR-3689c hsa-miR-4758-3p hsa-miR-7-5p hsa-miR-193a-3p hsa-miR-5088-3p hsa-miR-1255a hsa-miR-3620-3p hsa-miR-143-3p hsa-miR-940 hsa-miR-4755-5p hsa-miR-335-5p hsa-miR-6866-5p
hsa-miR-4722-5p hsa-miR-1248 hsa-miR-5006-3p hsa-miR-4492 hsa-miR-3192-5p hsa-miR-3667-3p hsa-miR-519a-3p hsa-miR-6809-3p hsa-miR-526b-3p hsa-miR-3682-3p hsa-miR-6810-3p hsa-miR-769-5p
